GO term: protein N-terminal-serine acetyltransferase activity
Species: Candida parapsilosis CDC317
Database: Gene Ontology annotations
Description: Catalysis of the reaction: acetyl-CoA + N-terminal L-seryl-[protein] = CoA + H+ + N-terminal Nalpha-acetyl-L-seryl-[protein].
Identifier: GO:1990189
Synonyms: peptide-serine-alpha-N-acetyltransferase activity
Parent terms: is a protein-N-terminal amino-acid acetyltransferase activity
Aspect: molecular function
Evidence codes: IEA electronic annotation

Genes annotated directly (1):
- CPAR2_200440 (peptide alpha-N-acetyltransferase complex A subunit): enables, IEA
